Gene list: Breast Cancer, Familial Male
Species: Homo sapiens
Database: Enrichr library DisGeNET
Set type: genes associated with a disease
Resource: https://www.disgenet.org

Genes (12):
PALB2, BRCA1, NBN, BRCA2, AKT1, ABRAXAS1, RAD51, HIF1A, BRIP1, PIK3CA, ERBB2, CHEK2
